Organism: Schizosaccharomyces pombe
Source: Gene Ontology annotations
Aspect: biological process
Evidence codes: IMP mutant phenotype

Genes annotated directly (1):
- paa1 (serine/threonine protein phosphatase PP2A scaffold subunit Paa1): involved in, IMP PMID:9078365

Further genes annotated to more specific terms (11):
alp14, dis1, end4, kin1, klp2, nak1, orb6, pom1, rga8, rho2, tea4

GO term: establishment or maintenance of cytoskeleton polarity
Any cellular process that results in the specification, formation or maintenance of polarized cytoskeletal structures.
Identifier: GO:0030952
Parent terms: is a cytoskeleton organization; is a establishment or maintenance of cell polarity
Child terms with annotated genes: establishment or maintenance of actin cytoskeleton polarity (8); establishment or maintenance of microtubule cytoskeleton polarity (3)
